Organism: Homo sapiens
Source: Enrichr library PFOCR Pathways 2023
Set type: genes read from a pathway figure of a published paper
Resource: https://pfocr.wikipathways.org/

Genes (13):
AXL, CDH1, EZH2, GAS6, HGF, IL6R, MET, MTOR, PTEN, QPCT, SMYD2, SOX5, ZEB2

Gene set: PMC7835797 F1
Study: PMC7835797
